microRNA set: NONHSAG004520
Species: Homo sapiens
Database: miEAA, NPInter precursor

microRNAs (1):
- hsa-mir-6838
